GO term: meiotic spindle pole
Species: Candida albicans SC5314
Database: Gene Ontology annotations
Description: Either of the ends of a meiotic spindle, a spindle that forms as part of meiosis, where spindle microtubules are organized; usually contains a microtubule organizing center and accessory molecules, spindle microtubules and astral microtubules.
Identifier: GO:0090619
Parent terms: is a spindle pole; part of meiotic spindle
Aspect: cellular component
Evidence codes: IEA electronic annotation

Genes annotated directly: located in, IEA (5):
SEC8, CAALFM_C113690CA, CDC5, YPT31, KAR3
